# lymphoproliferative syndrome 1

Organism: Danio rerio
Source: Alliance of Genome Resources disease annotations
Evidence codes: IEA electronic annotation

A lymphoproliferative syndrome characterized by autosomal recessive inheritance, early childhood onset of Epstein-Barr virus-associated immune dysregulation typically manifesting as lymphoma, lymphomatoid granulomatosis, hemophagocytic lymphohistiocytosis, Hodgkin disease, and-or hypogammaglobulinemia and that has material basis in homozygous mutation in the ITK gene on chromosome 5q32.

Associated genes (1):
- itk (IL2 inducible T cell kinase): implicated via orthology, IEA based on ITK (Hsa)

Identifier: DOID:0060707
Synonyms: EBV-associated lymphoproliferative syndrome, autosomal 1; ITK-RELATED DISORDER; LPFS1
Parent terms: is a autosomal recessive disease; is a lymphoproliferative syndrome
